histamine receptor activity
Homo sapiens, Gene Ontology annotations

Combining with histamine to initiate a change in cell activity. Histamine is a physiologically active amine, found in plant and animal tissue and released from mast cells as part of an allergic reaction in humans.

Identifier: GO:0004969
Parent terms: is a G protein-coupled amine receptor activity
Aspect: molecular function
Evidence codes: IBA biological aspect of ancestor; IDA direct assay; IEA electronic annotation; ISS sequence or structural similarity; NAS non-traceable author statement; TAS traceable author statement

Genes annotated directly (6):
- HRH2 (histamine receptor H2): enables, IDA (directly positively regulates G protein activity) PMID:39462031; TAS PMID:9725260; IEA; IBA
- HRH4 (histamine receptor H4): enables, NAS PMID:10973974; NAS PMID:11118334; IEA; IBA
- HRH3 (histamine receptor H3): enables, TAS PMID:10347254; IEA; IBA
- HTR6 (5-hydroxytryptamine receptor 6): enables, TAS PMID:8522988
- ZNF219 (zinc finger protein 219): enables, IEA
- HRH1 (histamine receptor H1): enables, TAS PMID:10818238; IDA (part of G protein-coupled receptor signaling pathway; part of cellular response to histamine; has input GNAQ; directly positively regulates G protein activity) PMID:33828102; IDA (part of G protein-coupled receptor signaling pathway; part of cellular response to histamine; occurs in plasma membrane) PMID:8280179; IEA; 2 more
